Transcription factor: MYF5 (myogenic factor 5)
Species: Homo sapiens
Database: ChEA3 tissue library, liver
Content: genes co-expressed with the factor in samples of this tissue

Co-expressed genes (300):
RP11-643N23.1, AL133475.1, RP11-432M8.21, GS1-309P15.3, TAS2R7, RP11-571E6.4, CSN1S2AP, IGFN1, GML, TAS2R9, GEMIN8P3, RHOT1P2, RP11-962G15.2, TEX101, RP11-159H10.4, AC009541.1, RP11-351N4.4, MTND3P5, RP11-293G6__B.8, RP11-157E21.3, NADSYN1, AC009480.4, GXYLT1P2, PCDH19, RP11-556G22.1,
OR52E3P, SIGLEC31P, RP11-402P6.2, ANAPC1P1, RP11-777B9.5, RP11-524L6.4, AC104651.3, AC007742.3, ELOCP26, RP5-967N21.2, ZNF704, TMEM156, SHANK2, MTCO3P16, KCNK3, AL162151.3, MYH7B, CACNA1S, MTHFD2P3, KIF3A, RP11-78F17.3, CDH16, MTND6P7, FAM149B1P1, MTCO3P39,
CNN3P1, GPR15LG, RP11-359P18.5, CXCL6, CHGB, EP400, MTND3P6, MTND3P22, RP3-455E7.1, GIGYF2, NKD1, RP11-811O14.1, ZFHX4, AC016561.1, RBM17P3, CYP11B1, RP11-323I14__A.1, MACROD2, ASH1L, RP1-196A12.1, RP11-18O15.1, TBX3, RAB42, MBNL3, ANKRD20A11P,
EIF4A2P5, EEF1A1P5, AVPR1B, TBX4, CTSH, OR4Q3, EIF4BP1, AC002069.6, SNRPGP9, LDLR, RP11-432M8.19, RP11-161H23.10, LINC03040, PRRC2C, AQP1, FXYD6P3, PPP1R2C, FAM169A, OR5V1, PRR27, RP11-489C13.1, ATP5PBP4, RP11-294C11.1, RASAL2, RP4-799P18.5,
RP11-12A20.4, OR2AH1P, IFNWP4, XXBAC-B476C20.11, RP11-215I16.1, AC171558.2, BDP1, RP11-51I5.1, ZYG11AP1, AC017019.1, CXCL8, HMGB3P19, SIAE, FBXL7, RP11-1081K18.1, PAK1, OR11H5P, VDAC1P12, SNRPD2P2, CNTNAP3P2, BECN2, AP006294.2, RP11-192I24.1, HDAC4, PGM5P2,
RP11-325O24.1, MKRN5P, NUMA1, AC002314.4, RP11-763B22.7, CSTP1, KRTAP19-9P, EIF2AP4, CTTN, ABHD17AP7, TMEM196, MTND4P1, ONECUT2, MTCL1, OR4K4P, SNX18P13, RP11-237P21.1, BP-21264C1.1, PALM, CYP11B2, CNTNAP2, ANXA13, ERICH4, SNRPGP6, RP11-54J7.2,
OR7E96P, SAFB2, MAP3K15, POLR3KP1, MTND2P17, PEG3, AP000435.3, ZNF965P, ZSWIM4, NDUFB11P1, ROCK2, NEUROG3, EDC3, DUX4L13, MTR, ELK4, SYN3, AC109344.1, TACC1, OR4A47, INSRR, LENG8, RBMX2P1, ARAP1, NUDT19P3,
AAK1, RP11-373N24.2, RP11-54P19.1, KRT33A, NPIPB5, USP34, ALKAL2, RP11-321E2.9, OR7E8P, RP11-321E2.11, MTND1P4, RP3-393B19.1, RP11-1070B7.1, RP11-511I11.1, RP11-726G23.3, ABCA12, RP4-813F11.3, AC007967.4, RP11-156J23.1, MTND6P12, IFNA7, UBL5P1, AC009969.1, MED13P1, ABC9-43961700F1.1,
AC004866.1, AC005042.1, AC006133.3, AC006499.9, AC007322.5, AC008622.1, AC008641.1, AC009121.1, LINC03052, AC010086.5, AC010154.2, AC010518.3, AC011380.1, AC012363.1, AC015818.6, AC016734.1, AC018902.1, AC022210.1, AC023274.4, AC026449.1, AC027124.3, AC055866.1, AC063956.1, AC063956.2, AC069157.1,
AC069499.1, AC073130.2, AC091304.1, AC098784.1, AC104581.1, AC105009.1, AC107399.1, AC126407.1, AC137675.1, AF196972.10, AL049872.1, AL135842.1, AL138751.1, AL158839.1, AL162426.1, AL356135.1, AP001888.1, BPY2DP, CDY11P, CDY12P, CDY13P, CDY14P, CDY17P, CDY23P, CDY2B,
CDY3P, CDY5P, CDY8P, CDY9P, CH17-184J24.2, CH17-184J24.3, CH17-184J24.4, CH17-184J24.5, CH17-220P3.1, CH17-220P3.2, CH17-220P3.3, CH17-223I5.10, CH17-223I5.7, CHEK2P4, COTL1P2, CR759815.1, CR847794.1, CT476828.15, CT476828.7, CT476828.8, CTD-2031P19.4, CTD-2526L21.2, CTD-3093M3.1, CTD-3216D2.4, DASS-23B5.2,
DASS-397D15.5, DEFB108A, DEFB114, DLGAP5P1, DNAJC19P2, DNAJC19P3, DUX4L1, DUX4L2, DUX4L21, DUX4L3, DUX4L5, DUX4L6, FABP5P13, FAM90A22, FCF1P9, GU182339.6, GU182343.5, GU182353.5, GU182354.3, GU182354.5, GU182355.5, GU182358.3, HCG19P, HLA-N, HSFY6P
